GO term: 3-oxoacyl-[acyl-carrier-protein] synthase activity
Species: Rattus norvegicus
Database: Gene Ontology annotations
Description: Catalysis of the reaction: acyl-[acyl-carrier protein] + malonyl-[acyl-carrier protein] = 3-oxoacyl-[acyl-carrier protein] + CO2 + [acyl-carrier protein].
Identifier: GO:0004315
Synonyms: 3-oxoacyl-[acyl-carrier protein] synthase activity; 3-oxoacyl-ACP synthase activity; ketoacyl-ACP synthase activity
Parent terms: is a acyltransferase activity, transferring groups other than amino-acyl groups
Aspect: molecular function
Evidence codes: IBA biological aspect of ancestor; IEA electronic annotation; ISO sequence orthology

Genes annotated directly (2):
- Fasn (fatty acid synthase): enables, IEA; ISO
- Oxsm (3-oxoacyl-ACP synthase, mitochondrial): enables, IEA; IBA; ISO
